Cat Eye Syndrome
Homo sapiens, Harmonizome dataset DisGeNET Gene-Disease Associations

Link: https://www.disgenet.org/browser/0/1/0/C0265493
Set type: disease
Association: gene-disease associations curated from genetic association studies
Measurement: genetic association by data aggregation from genome-wide association and other genetic association studies

Genes (19):
CECR2, SMAD3, TNF, BID, SMAD7, TBX1, ADA2, BCR, MAP3K8, PVALB, IGLL5, CHAT, ATP6V1E1, DMBT1, PIK3CA, STS, FGB, SMAD2, SULT1E1
